Organism: Candida tropicalis MYA-3404
Source: Gene Ontology annotations
Aspect: molecular function
Evidence codes: IEA electronic annotation

Genes annotated directly (1):
- CTRG_05312: enables, IEA

GO term: electron-transferring-flavoprotein dehydrogenase activity
Catalysis of the reaction: a ubiquinone + reduced [electron-transfer flavoprotein] = a ubiquinol + H+ + oxidized [electron-transfer flavoprotein].
Identifier: GO:0004174
Parent terms: is a electron transfer activity; is a oxidoreductase activity, acting on the CH-NH group of donors, quinone or similar compound as acceptor
